# secondary hyperparathyroidism

Organism: Saccharomyces cerevisiae S288C
Source: Alliance of Genome Resources disease annotations
Evidence codes: IEA electronic annotation

Abnormally elevated PARATHYROID HORMONE secretion as a response to HYPOCALCEMIA. It is caused by chronic KIDNEY FAILURE or other abnormalities in the controls of bone and mineral metabolism, leading to various BONE DISEASES, such as RENAL OSTEODYSTROPHY.

Associated genes (2):
- ADP1 (putative ATP-dependent permease ADP1): marker via orthology, IEA based on Abcg2 (Rno)
- ESS1 (peptidylprolyl isomerase ESS1): implicated via orthology, IEA based on Pin1 (Rno)

Identifier: DOID:12466
Synonyms: secondary hyperparathyroidisms
Parent terms: is a hyperparathyroidism
